GO term: cellular response to norepinephrine stimulus
Species: Macaca mulatta
Database: Gene Ontology annotations
Description: Any process that results in a change in state or activity of a cell (in terms of movement, secretion, enzyme production, gene expression, etc.) as a result of a norepinephrine stimulus. Norepinephrine is a catecholamine that has the formula C8H11NO3; it acts as a hormone, and as a neurotransmitter in most of the sympathetic nervous system.
Identifier: GO:0071874
Synonyms: cellular response to noradrenaline stimulus
Parent terms: is a cellular response to catecholamine stimulus; is a response to norepinephrine
Aspect: biological process
Evidence codes: IEA electronic annotation

Genes annotated directly (1):
- APLP1 (amyloid beta precursor like protein 1): involved in, IEA
